chaeta morphogenesis
Drosophila melanogaster, Gene Ontology annotations

The process in which the anatomical structures of the chaeta are generated and organized. A chaeta is a sensory multicellular cuticular outgrowth of a specifically differentiated cell.

Identifier: GO:0008407
Parent terms: is a animal organ morphogenesis; part of chaeta development
Child terms with annotated genes: establishment of thoracic bristle planar orientation (1)
Aspect: biological process
Evidence codes: IGI genetic interaction; IMP mutant phenotype; NAS non-traceable author statement; TAS traceable author statement

Genes annotated directly (44):
- f (forked): involved in, IMP PMID:12975350
- hyx (hyrax): involved in, IMP PMID:16630820
- mir-bft (bereft): involved in, IMP PMID:12019237
- Hem (HEM-protein): involved in, IMP PMID:15269173
- jv (javelin): involved in, IMP PMID:21930794
- emc (extra macrochaetae): involved in, TAS PMID:12815726
- hbs (hibris): involved in, IGI with sns PMID:26053791
- vri (vrille): involved in, IMP PMID:12835382
- sens (senseless): involved in, IMP PMID:16168983
- nvy (nervy): involved in, IMP PMID:16168983
- ac (achaete): involved in, NAS PMID:11300999; NAS PMID:12119094; IMP PMID:16084506
- Chi (Chip): involved in, IMP PMID:16259974
- ctp (cut up): involved in, IMP PMID:15020714
- Arpc1 (Actin-related protein 2/3 complex, subunit 1): involved in, IMP PMID:11854309
- sns (sticks and stones): involved in, IGI with hbs PMID:26053791
- spn-F (spn-F): involved in, IMP PMID:16540510; IMP PMID:19917727
- ck (crinkled): involved in, IMP PMID:15579689
- dally (division abnormally delayed): involved in, IMP PMID:15963974
- rst (roughest): involved in, IGI with kirre PMID:26053791
- da (daughterless): involved in, IMP PMID:16168983
- fry (furry): involved in, IMP PMID:11526084
- B-H1 (BarH1): involved in, IMP PMID:10068639
- Cul4 (Cullin 4): involved in, IGI with mi PMID:22095085
- unk (unkempt): involved in, IMP PMID:1339381
- tup (tailup): involved in, IMP PMID:16259974
- sgg (shaggy): involved in, NAS PMID:11715043
- jagn (jagunal): involved in, IMP PMID:17389229
- ase (asense): involved in, IMP PMID:16168983
- kirre (kin of irre): involved in, IGI with rst PMID:26053791
- mi (minus): involved in, IMP PMID:22095085
- Ype (Yippee): involved in, IMP PMID:35266526
- N (Notch): involved in, IMP PMID:16168983
- B-H2 (BarH2): involved in, IMP PMID:10068639
- sn (singed): involved in, IMP PMID:12975350
- sca (scabrous): involved in, IMP
- sc (scute): involved in, NAS PMID:11300999; NAS PMID:12119094; IMP PMID:16084506; IMP PMID:16168983; 1 more
- WASp (WASp): involved in, IMP PMID:11854309
- capt (capulet): involved in, IMP PMID:10847682
- SelR (Selenoprotein R): involved in, IMP PMID:24212093
- twf (twinfilin): involved in, IMP PMID:11724820
- pad (poils au dos): involved in, IMP PMID:16216235
- IKKepsilon (I-kappaB kinase epsilon): involved in, IMP PMID:19917727
- pwn (pawn): involved in, IMP PMID:8224812
- Delta (delta): involved in, IMP PMID:16168983

Further genes annotated to more specific terms (1):
spen
